Organism: Saccharomyces cerevisiae S288C
Source: Gene Ontology annotations
Aspect: molecular function
Evidence codes: IGI genetic interaction; IMP mutant phenotype

Genes annotated directly (1):
- YAH1 (adrenodoxin): enables, IGI with COX15 PMID:11788607; IMP PMID:11788607

Further genes annotated to more specific terms (6):
- AIM33 (cytochrome-b5 reductase)
- CBR1 (cytochrome-b5 reductase)
- IRC21 (Irc21p)
- MCR1 (cytochrome-b5 reductase)
- NCP1 (NADPH--hemoprotein reductase)
- PGA3 (cytochrome-b5 reductase)

GO term: oxidoreductase activity, acting on NAD(P)H, heme protein as acceptor
Catalysis of an oxidation-reduction (redox) reaction in which NADH or NADPH acts as a hydrogen or electron donor and reduces a heme protein.
Identifier: GO:0016653
Synonyms: oxidoreductase activity, acting on NADH or NADPH, haem protein as acceptor
Parent terms: is a oxidoreductase activity, acting on NAD(P)H
Child terms with annotated genes: NADPH-hemoprotein reductase activity (1); cytochrome-b5 reductase activity, acting on NAD(P)H (5)
